exo-alpha-(2->3)-sialidase activity (GO:0052794)
Homo sapiens, miEAA, GO Annotations indirect mature

microRNAs (13):
hsa-miR-580-5p hsa-miR-1295b-3p hsa-miR-6830-5p hsa-miR-3142 hsa-miR-4731-3p hsa-miR-1303 hsa-miR-4801 hsa-miR-4719 hsa-miR-2861 hsa-miR-124-3p hsa-miR-1229-3p hsa-let-7a-5p hsa-miR-1245b-5p
